Organism: Homo sapiens
Source: DSigDB
Evidence: PubChem bioassay activity

Targets (1):
- TAAR1 (trace amine associated receptor 1): EC50 9.97 uM

Compound: Antazoline phosphate
